# AKAP8L (A-kinase anchoring protein 8 like)

Organism: Homo sapiens
Source: ChEA3, Enrichr query co-occurrence library
Content: the 300 genes that most often appear with the factor in gene lists submitted for enrichment analysis

Co-occurring genes (299):
HOOK2 NCOA3 EGR1 COLEC11 BHLHE40 CTDSP2 CDKN1A JUN DDIT4 EPRS1 PXDN AKAP8 FOS APOE CIRBP ITM2C GADD45A AHNAK GADD45B PRNP LRIG1 PKN1 PRKCSH HSPA8 DDR2
POLR1G APP MRPS7 HOOK1 SRRM2 PDPK1 DUSP12 ZFP36 SQSTM1 FLNB SPTAN1 FANCA PKM SNRNP70 TSC22D3 DYNC1H1 EIF4G1 LENG8 MAT2A JUNB VEGFA CCND1 TXNIP HNRNPH1 GRN
HNRNPU HSPB1 MRPS12 LGMN DDOST MYC HNRNPM MACF1 PLEC RPS5 AURKB RBM39 ALDOA DNAJB1 ZFP36L1 MLF2 NFKBIA NXF1 GNAI2 STAT1 SRRT PFKL POLR1B TRAF3 GNPDA1
GAPDH DDX5 ACTB KDM5B HSPA5 IER3 TRIM28 KDM3A CDKN1B LUC7L3 PARP1 SFPQ HSP90AB1 RGS2 TIMP2 MTCH1 RBM5 CHD4 OGT HMOX1 SOAT2 GNAS WSB1 CELSR1 TUBB2A
HHAT CKB VIM SAFB2 NUCLEOLIN EIF5 LMNA ACIN1 CHD6 DDX17 SLC3A2 HSPH1 FYN EEF2 PNISR MAPK8IP3 ICAM1 PTPN1 HSPD1 RAP1GAP PITRM1 PGAP3 UBC MCM2 SPEN
ANKRD10 SMARCA4 MVP DNPEP PTPRF GATD3 RHOB PABPN1 SESN1 ALDOC MYH9 FKBP4 ILF3 FASN CTSD IRS2 S100A9 BTG1 MAP4K4 ARHGEF2 IQGAP1 ATXN2L SRSF7 SMAD3 BRD2
CYTH1 COQ8A HNRNPC ANXA2 HSP90AA1 KLF6 HNRNPA2B1 ACTN1 NR3C1 NCOR2 IVNS1ABP CXCR4 CSRP1 G3BP1 TCERG1 SLC2A1 MTHFD2 ANKRD11 FLNA CSNK1E PPP1R15A MRTFA U2AF2 PABPC1 HNRNPDL
CLK4 AARS1 TFRC TJP1 NAPSA PCK2 MSH6 BCLAF1 HIF1A H1-2 JUND SRSF11 NPM1 ZMIZ1 DNMT1 NIPSNAP1 TSC22D1 ZMYND8 HSP90B1 SRSF6 DUSP6 HNRNPL CHD3 NDRG1 ATP2A2
CHD2 FUS LUC7L SGK1 TRIB1 EIF4A2 DMTF1 MTA1 PDCD4 STAT3 INSIG1 HERPUD1 EPHX1 CEBPB ARGLU1 ABCC5 RRP1B SAFB PDLIM1 FUBP1 ACTN4 SRSF1 PRKCD CTNND1 DNAJA1
BSG SLC18A1 ITGB5 GDF15 ELOVL6 CLSTN1 CAT CALR LGALS3BP KHSRP CCN1 HNRNPD H2AZ2 RBM25 DPYSL2 FAM193B TPM1 FN1 ACTG1 RNF167 HSPA4 PLPPR3 SMC4 CD9 FAT1
CCNL2 CORO1A EIF1 PCBP2 B2M SPTBN1 MIB2 GADD45G YWHAZ TNIP1 TARDBP LGALS1 FHL2 AGRN IGF1R ID2 PDLIM7 HSPA1A STX1A ECH1 YPEL3 PTP4A3 STIP1 CD44 SRC
CTTN NPPC ATP1B1 KPNB1 TOP2A BTG2 TINAGL1 LRPAP1 GABARAPL1 SLC25A4 MYO9B SRSF5 DNAJB6 HTRA1 MKNK2 XBP1P1 PNN SSBP2 SLC1A4 GRINA ATF3 BCL6 CREG1 MCL1
